# stem cell differentiation

Organism: Homo sapiens
Source: Harmonizome dataset GO Biological Process Annotations 2015
Set type: biological process

The process in which a relatively unspecialized cell acquires specialized features of a stem cell. A stem cell is a cell that retains the ability to divide and proliferate throughout life to provide progenitor cells that can differentiate into specialized cells. (Gene Ontology, GO_0048863)

Genes (62):
- A2M (alpha-2-macroglobulin)
- ACE (angiotensin I converting enzyme)
- AMER1 (APC membrane recruitment protein 1)
- BATF (basic leucine zipper ATF-like transcription factor)
- BCHE (butyrylcholinesterase)
- BMP2 (bone morphogenetic protein 2)
- BMP4 (bone morphogenetic protein 4)
- BMP7 (bone morphogenetic protein 7)
- CDK6 (cyclin dependent kinase 6)
- CHD2 (chromodomain helicase DNA binding protein 2)
- ECE2 (endothelin converting enzyme 2)
- ELL3 (elongation factor for RNA polymerase II 3)
- EOMES (eomesodermin)
- EPCAM (epithelial cell adhesion molecule)
- ERCC2 (ERCC excision repair 2, TFIIH core complex helicase subunit)
- ETV4 (ETS variant transcription factor 4)
- FGF10 (fibroblast growth factor 10)
- FGFR1 (fibroblast growth factor receptor 1)
- FGFR2 (fibroblast growth factor receptor 2)
- FOXO4 (forkhead box O4)
- FRZB (frizzled related protein)
- GPM6A (glycoprotein M6A)
- HHEX (hematopoietically expressed homeobox)
- HMGA2 (high mobility group AT-hook 2)
- HNF1B (HNF1 homeobox B)
- HOXA7 (homeobox A7)
- HOXB4 (homeobox B4)
- HTR2B (5-hydroxytryptamine receptor 2B)
- ISL1 (ISL LIM homeobox 1)
- JARID2 (jumonji and AT-rich interaction domain containing 2)
- KIT (KIT proto-oncogene, receptor tyrosine kinase)
- LRP6 (LDL receptor related protein 6)
- MEF2C (myocyte enhancer factor 2C)
- MEOX1 (mesenchyme homeobox 1)
- MTF2 (metal response element binding transcription factor 2)
- NRG1 (neuregulin 1)
- OSR1 (odd-skipped related transcription factor 1)
- PAX2 (paired box 2)
- PDX1 (pancreatic and duodenal homeobox 1)
- PSMD11 (proteasome 26S subunit, non-ATPase 11)
- REST (RE1 silencing transcription factor)
- RUNX2 (RUNX family transcription factor 2)
- SFRP1 (secreted frizzled related protein 1)
- SHC4 (SHC adaptor protein 4)
- SIX2 (SIX homeobox 2)
- SIX3 (SIX homeobox 3)
- SMAD4 (SMAD family member 4)
- SOX21 (SRY-box transcription factor 21)
- SP7 (Sp7 transcription factor)
- SRF (serum response factor)
- STAT1 (signal transducer and activator of transcription 1)
- TAL1 (TAL bHLH transcription factor 1, erythroid differentiation factor)
- TCF21 (transcription factor 21)
- TGFB2 (transforming growth factor beta 2)
- TGFBR1 (transforming growth factor beta receptor 1)
- TP63 (tumor protein p63)
- VSIR (V-set immunoregulatory receptor)
- WNT10A (Wnt family member 10A)
- WNT4 (Wnt family member 4)
- WWTR1 (WW domain containing transcription regulator 1)
- XRCC5 (X-ray repair cross complementing 5)
- ZNF281 (zinc finger protein 281)

Link: http://amigo.geneontology.org/amigo/term/GO:0048863
